# lacrimoauriculodentodigital syndrome 3

Organism: Rattus norvegicus
Source: Alliance of Genome Resources disease annotations
Evidence codes: IEA electronic annotation

A LADD syndrome that is characterized by aplasia, atresia or hypoplasia of the lacrimal and salivary systems, cup-shaped ears, hearing loss, and dental and digital anomalies and that has material basis in heterozygous mutation in the FGF10 gene on chromosome 5p12.

Associated genes (1):
- Fgf10 (fibroblast growth factor 10): implicated via orthology, IEA based on FGF10 (Hsa)

Identifier: DOID:0081372
Synonyms: Lacrimo-auriculo-dento-digital syndrome 3; LADD3; LADD Syndrome 3
Parent terms: is a autosomal dominant disease; is a LADD syndrome
